Gene list: elongation
Species: Homo sapiens
Database: Harmonizome dataset GeneRIF Biological Term Annotations
Set type: biological term
Association: gene-biological term associations from literature-supported statements describing functions of genes
Measurement: association by literature curation

Genes (274):
ABCE1, ACD, ACLY, ACTA1, ACTG1, ADAMTS13, ADCY5, AFF1, AFF4, AGO1, AGO2, AIRE, AMFR, ANKRD13A, APOBEC3G, APOC2, APP, AR, ARL2, ASL, ATXN1, B2M, BCL2L1, BRD4, C1QBP,
CCAR2, CCNT1, CCNT2, CCP110, CD4, CDC42, CDC45, CDC73, CDK7, CDK8, CDK9, CDKN1A, CEP120, CEP135, CEP70, CHEK1, CHSY1, CLASP1, CNTROB, COL10A1, CPAP, CREM, CSGALNACT1, CSGALNACT2, CSK,
CSPG5, CTC1, CTDP1, CTDSP1, CTR9, CUL5, DARS1, DDX21, DEFA1, DMPK, DNM1L, DOT1L, DPYSL2, EAF1, EAF2, EEF1A1, EEF1A2, EEF1B2, EEF1B2P2, EEF1G, EEF2, EEF2K, EHMT2, EIF2A, ELL,
ELOA, ELOC, ELOVL1, ELOVL6, ERCC6, ERGIC2, ESR1, ESRRA, EXOC1, FBXO5, FEZ1, FHOD1, FIS1, FMNL2, FMNL3, FMR1, FSCN2, FXN, GAB1, GATA1, GFM1, GSK3B, GTF2B, GTF2F1, GTF2F2P1,
GTPBP10, H1-7, H2BC21, H4C16, HACD1, HBS1L, HEXIM1, HEXIM2, HIF1A, HLA-C, HMBOX1, HMGA1, HNRNPA1, HSF1, HSPA1B, IAPP, ICAM1, IFNG, IKBKG, IL10, IL6, INS, IRF3, ITM2B, IWS1,
KDM5A, KDM6B, KLC1, KMT2A, KTN1, LARP7, LRFN4, MAPK14, MAPT, MARCHF5, MCAM, MCFD2, MCM10, MCM2, MCM3, MCM4, MCM5, MCM6, MCM7, MDM2, MED26, MEN1, METTL3, MFN1, MGMT,
MIR142, MIR204, MORF4L1, MST1R, MT-TM, MTG2, MTOR, MTRFR, MYB, MYC, NBR1, NCK1, NELFA, NELFB, NELFCD, NELFE, NEWENTRY, NGF, NKRF, NUFIP1, P2RX7, P2RY1, P2RY13, PAF1, PASK,
PCF11, PCNA, PDX1, PELO, PFN1, PIF1, PINX1, PLCG1, PML, POLD3, POLR1A, POLR1C, POLR1D, POLR2A, POLR2B, POLR2C, POLR2M, POT1, PRC1, PRR15, PSMB9, RAC1, RECQL5, RELA, RELB,
RN7SK, RNASEL, RNF20, RNF31, RPL12, RPS3, RTEL1, RTF1, RUNX1, SAA1, SASS6, SCD, SCOC, SDC4, SELPLG, SEPTIN11, SEPTIN7, SEPTIN9, SETD7, SIRT1, SMARCA2, SMARCA4, SMC5, SMC6, SMG6,
SNW1, SP3, SPI1, SPICE1, SREBF1, SRP14, SRP9, SRSF3, STAT3, STIL, STMN2, SUPT16H, SUPT4H1, SUPT5H, SUPT6H, TCEA1, TCEA3, TCEAL1, TCERG1, TEN1, TERC, TERF1, TERF2, TERT, TGFB2,
THOC1, TINF2, TNF, TOP2B, TP53, TRIM28, TRIM33, TSC1, TTF2, TUFM, UBA2, UBE2G2, UBTF, USP22, VASP, VIM, VWF, WAS, WHRN, WRN, XPO5, YWHAQ, ZMYND11, ZNF326
